# AC025165.8

Organism: Homo sapiens
Source: miEAA, NPInter mature

microRNAs (24):
hsa-miR-106a-3p, hsa-miR-106b-3p, hsa-miR-20b-3p, hsa-miR-212-5p, hsa-miR-218-1-3p, hsa-miR-302a-3p, hsa-miR-302b-3p, hsa-miR-302d-3p, hsa-miR-302e, hsa-miR-370-3p, hsa-miR-371a-3p, hsa-miR-372-3p, hsa-miR-373-3p, hsa-miR-455-3p, hsa-miR-4735-5p, hsa-miR-519d-3p, hsa-miR-520a-5p, hsa-miR-520b-3p, hsa-miR-520c-3p, hsa-miR-520d-5p, hsa-miR-520e-3p, hsa-miR-526b-3p, hsa-miR-6884-5p, hsa-miR-93-3p
